serine binding
Candida albicans SC5314, Gene Ontology annotations

Binding to 2-amino-3-hydroxypropanoic acid.

Identifier: GO:0070905
Synonyms: Ser binding
Parent terms: is a amino acid binding; is a carboxylic acid binding; is a cation binding
Aspect: molecular function
Evidence codes: IDA direct assay

Genes annotated directly (1):
- CHO1 (CDP-diacylglycerol-serine O-phosphatidyltransferase): enables, IDA PMID:37116705
